Drug targets in DrugBank (Homo sapiens), drug, status and target genes

GSK-2982772 (status not stated): RIPK1
SAR443122 (status not stated): RIPK1
1-(2,5-dideoxy-5-pyrrolidin-1-yl-beta-L-erythro-pentofuranosyl)-5-methylpyrimidine-2,4(1H,3H)-dione (experimental): RNASE1
2'-Deoxyuridine 3'-Monophosphate (experimental): RNASE1, RNASE4
2'-Monophosphoadenosine-5'-Diphosphate (experimental): RNASE1, PDF
2'-cytidylic acid (experimental): RNASE1
2'-deoxycytidine-2'-deoxyadenosine-3',5'-monophosphate (experimental): RNASE1
2'-fluoro-2'-deoxyuridine 3'-monophosphate (experimental): RNASE1
3'-Phosphate-Adenosine-5'-Diphosphate (experimental): RNASE1
3'-Uridinemonophosphate (experimental): RNASE1
5'-deoxy-5'-piperidin-1-ylthymidine (experimental): RNASE1
5-Aminouracil (experimental): RNASE1
Adenosine-2'-5'-Diphosphate (experimental): RNASE1, RNASE3, RNASE2
Adenylate-3'-phosphate-[[2'-deoxy-uridine-5'-phosphate]-3'-phosphate] (experimental): RNASE1
Arabinouridine 3'-phosphate (experimental): RNASE1
Cysteine-S-acetamide (experimental): RNASE1, OAS1
Cytidine 3'-monophosphate (experimental): RNASE1
Deoxycytidylyl-3',5'-guanosine (experimental): RNASE1
Purine Riboside-5'-Monophosphate (experimental): RNASE1
Uridine-2',3'-vanadate (experimental): RNASE1
Uridylyl-2'-5'-phospho-adenosine (experimental): RNASE1
Uridylyl-2'-5'-phospho-guanosine (experimental): RNASE1
(S)-2-METHYL-1-[(4-METHYL-5-ISOQUINOLINE)SULFONYL]-HOMOPIPERAZINE (experimental): ROCK1, PKIA, PRKACA
Hydroxyfasudil (experimental): ROCK1, PKIA, PRKACA, CLCN2
Belumosudil (approved): ROCK2, ROCK1
Fasudil (status not stated): ROCK2, ROCK1, PKIA, PRKACA
Ripasudil (experimental): ROCK2, ROCK1
Cholesterol (approved): RORA, CLEC4E, VDR, NR1I3, PCYT1B
Cholesterol sulfate (experimental): RORA
25-Hydroxycholesterol (experimental): RORC
GSK-2981278 (status not stated): RORC
Lorlatinib (approved): ROS1, ALK
Repotrectinib (approved): ROS1, NTRK2, NTRK3, NTRK1
Emixustat (status not stated): RPE65
Voretigene neparvovec (approved): RPE65
4-phospho-L-threonic acid (experimental): RPIA
Paromomycin (approved): RPL10L, RPSA
Puromycin (experimental): RPL15, RSL24D1, RPL26L1, RPL19, RPL3, RPL23, RPL11, RPL10L, RPL13A, RPL23A, RPL8, RPL37
(S)-3-phenyllactic acid (experimental): RPL3, RPL23, RPL11, RPL10L, CPA1, RPL13A, SNU13, RPL23A, RPL8, RPL37, RPL15, RSL24D1, RPL26L1, RPL19
Anisomycin (experimental): RPL3, RPL23, RPL11, RPL10L, RPL13A, SNU13, RPL23A, RPL8, RPL37, RPL15, RSL24D1, RPL26L1, RPL19
